# CEFTAZIDIME

Organism: Homo sapiens
Source: Probes & Drugs

Targets (12):
- MRCB: inhibitor; drug target
- PGR (progesterone receptor): biochemical pActivity 5.64
- PPARG (peroxisome proliferator activated receptor gamma): biochemical pActivity 6.42
- DACA: inhibitor; drug target
- DACB: inhibitor; drug target
- DACC: inhibitor; drug target
- BLA: substrate
- FTSI: inhibitor; drug target
- MRCA: inhibitor; drug target
- NR1I2 (nuclear receptor subfamily 1 group I member 2): biochemical pActivity 6.62
- MRDA: inhibitor; drug target
- ESR1 (estrogen receptor 1): biochemical pActivity 4.32
